Pterygium
Homo sapiens, DisGeNET, all sources

UMLS: C0033999
Class: Disease or Syndrome

Score 0.3 or more (2):
BICD2, IFNA2

Score 0.1 to 0.3 (29):
BCL2L2, MIR122, PLOD2, MMP2, DDB2, DKC1, ERCC2, ERCC3, ERCC4, ERCC5, ITGA6, ITGB4, MMP14, MUSK, MYOD1, NUP88, PTPN11, RAPSN, TP53, VEGFA, XPA, XPC, GPC6, PHGDH, PSAT1,
NOP10, NHP2, FKBP10, DOK7

Score below 0.1, mostly text-mined (185):
IRF6, TGFB1, GSTM1, CD34, CYP1A1, ELN, MDM2, MMP1, MMP9, OGG1, PTGS2, S100A9, SMN1, SMN2, PRDX2, TNF, VEGFC, POSTN, RIPK4, BCL2, CDKN2A, CHRNG, CTNNB1, EGFR, FN1,
HIF1A, CXCL8, KDR, LDLR, MMP3, MMP10, PPP1R12A, PECAM1, PLAU, MAPK1, PTEN, S100A8, CXCL12, TRPV1, XRCC1, CXCR4, MIR145, MIR200A, H3P10, ACTB, AKT1, ALDH3A1, ANG, APEX1, ATRX,
CASP3, CDH1, CDKN1B, CGA, CHI3L1, CLU, CNTF, COL1A2, COL3A1, COL4A1, CLDN4, CRK, MAPK14, CCN2, CTLA4, CTNNA1, CYP4B1, ACE, DNMT3B, HBEGF, EGF, EPHB2, FBN1, EFEMP1, FGF2,
FGFR3, FLT1, FOS, FOSB, MTOR, G6PD, XRCC6, GABPA, GHRH, GHRHR, GSTM2, GSTT1, ICAM2, ICAM3, IGFBP2, IGFBP3, IGFBP7, IL1R1, IL1RN, IL4, IL6, JUN, JUNB, JUND, KRT4,
KRT12, KRT17, LOX, LOXL1, LRP1, SMAD7, MATN3, MBS1, MLH1, MMP8, MSH2, MT-CO2, MYC, NFE2L2, PRDX1, PCNA, PCYT1A, PDGFRA, PIK3CA, PIK3CB, PIK3CD, PIK3CG, PLD1, PLK1, PLXNA2,
PMAIP1, POU5F1, PSMB5, RAD51, RPE65, RYR1, S100A1, S100A6, S100A11, S100B, SAT1, ST3GAL3, SPARC, SPRR3, TAFAZZIN, TCF4, ZEB1, TERT, TIMP2, TNFRSF1A, TWIST1, UVRAG, VDR, VIM, AIMP2,
SEMA7A, TP63, MBTPS1, GRAP2, IPO13, ZEB2, RAD50, FBLN5, AHSA1, PDPN, LYVE1, CKAP4, MPRIP, RNF19A, POLDIP2, CTNNA3, ANGPTL4, CRIM1, WWOX, LAPTM4B, MEPE, TRPV4, TRPV3, MIR200C, MIR21,
MIR215, MIR221, MIR29B1, MIR29B2, MIR429, POU5F1P3, POU5F1P4, MIR3175, CERNA3, MTCO2P12
